Organism: Homo sapiens
Source: Alliance of Genome Resources disease annotations
Evidence codes: IAGP association of genotype and phenotype; IEA electronic annotation

Associated genes (4):
- ARHGAP10 (Rho GTPase activating protein 10): implicated via orthology, IEA based on Graf (Dme)
- ARHGAP26 (Rho GTPase activating protein 26): implicated via orthology, IEA based on Graf (Dme)
- ARHGAP42 (Rho GTPase activating protein 42): implicated via orthology, IEA based on Graf (Dme)
- OPHN1 (oligophrenin 1): implicated via orthology, IEA based on Graf (Dme) | implicated, IAGP PMID:24105372; IAGP PMID:12807966; IAGP PMID:20528889; 3 more

Disease: Billuart-type X-linked syndromic intellectual developmental disorder
A syndromic X-linked intellectual disability characterized by moderately to severely impaired intellectual development, cerebellar hypoplasia, and seizures that has material basis in mutation in the oligophrenin-1 gene on chromosome Xq12.
Identifier: DOID:0080311
Synonyms: MRX60; MRXSBL; OPHN1-RELATED DISORDER; X-LINKED INTELLECTUAL DISABILITY-CEREBELLAR HYPOPLASIA SYNDROME; X-linked mental retardation 60; X-linked mental retardation with cerebellar hypoplasia and distinctive facial appearance
Parent terms: is a syndromic X-linked intellectual disability
